# hsa-miR-4458

Organism: Homo sapiens
Source: Harmonizome dataset TargetScan Predicted Conserved microRNA Targets
Set type: microRNA
Association: target gene-microRNA associations predicted using conserved miRNA seed sequences
Measurement: association by computational motif search

Genes (1065):
ERCC6, DNA2, FIGNL2, COIL, PXT1, GNPTAB, LRIG3, LRIG2, MAP4K3, TRIM71, HMGA2, BRF2, LIPT2, ACVR1C, RAMAC, ADRB2, THAP9, MED28, ZNF322, MRS2, ARHGEF38, LIN28B, HIF1AN, GDF6, CNTRL,
C9orf40, CPEB1, COL1A2, APBB3, DVL3, UHRF2, C8orf58, KCNJ11, MED8, MAP3K1, HAND1, ZFYVE26, ZNF341, ZNF347, STX3, TGFBR1, RPUSD3, THRSP, CCL7, KHNYN, YOD1, ZNF583, SLC35D2, SRD5A3, DDI2,
DPH3, MSR1, KCTD21, CPA4, DORIP1, SCN11A, AHCTF1, SYNC, CCNJ, UFM1, TTC31, BEGAIN, SMIM3, PALD1, CASP3, PLEKHG6, DDX19A, DDX19B, POLR2D, COL3A1, SEMA4F, GJC1, SERF2, RRM2, IGSF1,
ADAMTS8, GALNT1, UTRN, KLHDC8B, SLC5A9, TGFBR3, FIGN, TMEM234, CCR7, DPP3, RNF170, USP12, RASGRP1, NGF, ACTR10, NAP1L1, PEX11B, TNFSF9, ZNF879, XKR8, PLEKHG7, COL4A6, SLC25A18, ZNF197, CLDN12,
PLA2G3, CDC34, TBKBP1, AMT, MAPK6, BRWD1, PLXNC1, CLP1, FZD4, GEMIN7, CCNF, FBXL12, SNX6, OLFM4, CYB561D1, ZNF202, QARS, NPHP3, FRAS1, CEMIP2, LSM11, PRPF38B, CDV3, CD200R1, SLC52A3,
WARS2, POLL, IGF2BP3, SLC20A1, PRTG, SLC30A6, ATPAF1, SMUG1, NDST2, CTHRC1, FGD6, KLHL31, TRMT13, ACSL6, PLEKHA8, OPA3, DLGAP4, SYNCRIP, NEK3, PAG1, ZC3H3, SLC66A1, CCDC71L, CLCN5, PPT2,
GFOD1, SMARCAD1, E2F5, ZSWIM5, SUB1, SLC60A1, TAF9B, SEMA4C, GCNT4, PDPR, IL13, XK, KLHL6, GNG5, ZNF473, USP38, SLC25A27, STEAP3, DNAJA2, TTLL4, WIPI2, ABCC5, FAS, SLC12A9, CEP135,
SFT2D3, MGAT4A, LINGO1, DAGLA, SCD, ELP1, CPM, PLXND1, GALE, IQCB1, B3GNT1, IRS2, NME6, PTAFR, ARID3B, PIGA, HDX, ZNF689, FRMD4B, GPCPD1, ADRB3, SLC22A23, EDN1, DMD, GATM,
GALC, ST8SIA1, OSMR, SIRAL2, ADAMTS15, PGRMC1, CLDN16, COL14A1, GRID2IP, AURKB, RUFY2, TP53, ATP2A2, RNF5, TTLL6, ZNF354A, RSPO2, NNT, KATNAL1, USP24, KMT2D, TXLNG, DTX2, RANBP2, FASLG,
BZW1, GIPC1, ABCB9, HTR1E, ATOSB, ARHGAP28, RBM38, PRDM2, EIF4G2, PRMT2IP, CRCT1, LIPH, STK40, PUDP, TRANK1, PPP1R15B, NHLRC3, STIMATE, SYT7, KCTD17, LAMP2, SLC25A24, LPGAT1, PARM1, NRAS,
NKAPD1, BACE2, ESPL1, RIMOC1, GAS7, PDE12, RNF20, RBMS1, IMPG2, ADRB1, LIN28A, RUFY3, GXYLT1, RIOK3, IGF2BP2, ZNF566, ANKRD49, INTS2, ICOS, SFMBT1, C3orf52, ZNF200, PARP8, LORICRIN, ZNF280B,
TMPRSS2, CEP120, RGS6, MXD1, TSC1, HMGA1, CCL3, ZBTB5, SLAMF6, AFF2, NTN1, ISLR, EEA1, ZNF784, HIF3A, NUP98, VCF1, FGF11, EIF2S2, FNDC3A, FAXC, PARD6B, CDKN1A, GPR156, MICAL3,
TRABD, BZW2, HOXD1, NOL4L, CCNY, BACH1, SMAP2, GYG2, INTS6L, RGS16, IGDCC3, SNX16, RFX6, TMEM143, ATP8B4, TRIM41, MDM4, NXT2, LBR, LCORL, OSBPL3, PLEKHO1, ANKRD28, SEMA4G, ERGIC1,
SOWAHA, STARD13, SLC10A7, HIC2, CRBN, DHX57, SLC5A6, RTCA, DMP1, CGNL1, MASP1, GTF2I, SPRYD4, POTEM, BCL2L1, CYP19A1, TARBP2, AMER3, GLRX, BIN3, ZPLD1, ZNF641, MAP4K4, PBX1, ARHGEF15,
DNAJC1, SNX1, KCTD16, CDH22, MARS2, GDPD1, MYCN, PBX3, CTPS1, SLC6A1, ACTA1, CHUK, LTN1, FNIP1, KLHL23, ANKRD46, PHOSPHO2-KLHL23, ENTREP2, LGR4, CANT1, E2F6, RDX, ANKRA2, PPP2R2A, SLC4A4,
EFHD2, TMEM65, GALNT15, SMC1A, NME4, GAN, HABP4, PLPP6, XRN1, GPR132, TGDS, KATNBL1, FAM135A, PKIA, PIK3IP1, RBFOX1, ABHD17C, HDLBP, IGDCC4, ARL4D, PRSS22, RBFOX2, MYO1F, EDEM3, ATXN7L2,
B3GAT3, MEIS2, CD86, ATG4B, LIMD2, RNF7, S100A8, ADAMTS5, TMPPE, EPHA4, CDCA8, SEC14L1, FBXO32, CPD, PLEKHH1, NKD1, SENP2, SWT1, PLCXD3, THOC2, PM20D2, ACER3, COL24A1, BTBD3, SLC38A9,
NRARP, DCAF15, CCDC141, SBNO1, NDST3, AKAP6, SCYL3, CACNG4, BEND4, CHSY3, NIPAL4, CDC25A, RALB, IGF2BP1, B3GNT7, SENP5, SLC2A12, TSC22D2, PLD5, DCUN1D3, DDN, ELF4, WASL, RAB11FIP4, TRHDE,
GAREM1, NYNRIN, ABCC10, DUSP1, SYT1, SLC31A2, CYP46A1, COL5A2, SP8, ARK2C, ZCCHC3, COL4A2, TIMM17B, AASS, RAG1, AEN, POGZ, USP32, HBEGF, CHD4, WDR37, PAK1, SEMA3F, TRMT1L, KCNQ4,
YIPF1, RAB3GAP2, STARD3NL, UHRF1, GALNT2, NEFM, SNAI3, COL15A1, ZNF710, PPARGC1B, SLC16A14, NTRK3, AFDN, IGF1R, ACER2, TSPYL5, ALKBH1, CMTM6, SNN, FAM234B, STARD9, GPAT4, RCN1, SSH1, IL6R,
ARRDC4, GPR26, SNAP23, GABRA6, KREMEN1, CALN1, AVEN, UTP15, SOX6, E2F2, NIPA1, TAB2, ZNF512B, MFSD8, DLST, DUSP4, OPRM1, BTBD9, PMAIP1, FOXP2, TET2, CAPN3, SYT2, ERO1A, NID2,
CTSC, GHR, SEC31B, ZFYVE16, COL4A1, CHRD, EOGT, DENND11, GK5, PHACTR2, NPEPL1, ADIPOR2, HOXA9, LY75, AGO4, ARL6IP6, RDH10, STRBP, ZNF697, ETNK2, SLC16A9, COL1A1, UBE2G2, CBX2, ABL2,
POLR3D, GRK3, CERCAM, TRPM6, PRKAA2, RALGPS1, USP44, SLC6A15, GOLT1B, TSPEAR, TPP1, SDK1, SOX13, GREB1, GPR137, USP6, OLR1, ZNF644, DNAAF9, PNKD, MLLT10, DPF2, BCAP29, IL6, UBXN4,
POGLUT1, CPEB2, RTL9, PDP2, KIFC2, ACVR2A, FNDC3B, PBX2, VPS26B, SPINDOC, PACS2, COL4A5, FARP1, POU2F2, SLC25A4, PLD3, IL10, KLF9, LIMK2, MED6, SLC30A4, GOLGA7, PTPRO, CNOT2, CAP1,
MATCAP1, RNF44, SLC16A10, CPED1, STXBP5, HELZ, CBX5, EGLN2, ARL5A, THBS1, USP47, LMX1A, AP1S1, ANGPTL2, EZH1, UGGT1, ARHGEF7, NAA30, TMEM41A, SYT11, CEP85L, SMARCC1, CEP20, USP21, BTG2,
TLNRD1, EPHA3, RAB22A, SULF2, RORC, AGO3, PTPRU, SLF2, EEF2K, SUCLG2, P2RX1, AGO1, BTF3L4, CRY2, CRB2, CD200, MEX3A, SH2B3, TRIOBP, GDAP2, SLC31A1, ENTPD7, SWSAP1, PALM3, GRIK2,
DYRK2, GNAL, CPSF4, DCUN1D2, CCND2, MGA, MOB4, RICTOR, HSPE1-MOB4, HOOK1, NSD1, VASH2, RNF38, TUSC2, HAS2, CCNJL, SKIDA1, LRFN4, NLK, TMOD2, VSNL1, STAB2, LOXL4, SESTD1, LCOR,
ADAMTS1, DLC1, PAPPA, NOS1, DYRK1A, ARID3A, MBD2, RTKN, ELOVL4, CTNS, MAPK11, TMEM121B, PDGFB, CLASP2, MYRIP, TRIB2, GRPEL2, LMLN, MEF2C, SLC46A3, VGLL3, TIA1, YPEL2, ITGB3, SEC14L5,
FGF5, AKAP19, DSG3, AKT2, IDH2, NEXMIF, PRR18, STK24, SRGAP3, CRTAP, VAV3, PTAR1, ZKSCAN5, IKZF2, SLC37A4, CDK14, TASOR, TMEM26, ZNF24, SLC9A9, AMOT, BRWD3, BRD3, CACFD1, SLCO5A1,
LOXL3, DZIP1, SPEG, CACNA1I, PANX2, TBX5, CPEB3, FBXL19, NCOA3, COL9A3, TMEM135, HTR4, GNAT1, SOCS4, KCNC1, BLOC1S5, PPARGC1A, IKBKE, PLAGL2, INO80D, YTHDF3, MEIS3, MTUS1, CERS2, UBFD1,
COL11A1, INPP5A, MMP11, STRN, FAM43A, IFNLR1, CCNT2, CALM1, ZNF652, ZNF275, RAB40C, SULF1, MAP3K2, PLA2G15, TRIB1, MDFI, TMC7, PCGF3, HECTD4, MLXIP, RAB15, LDB3, RB1, POC1B-GALNT4, GALNT4,
SREK1, WNK3, GAB2, DNAJB9, RRP1B, MON2, TXLNA, KCNC4, STYX, STX17, ATP7B, NKIRAS2, OTUB2, DKK3, SMAD2, SBK1, RNF8, SEC24C, SMCR8, TNFRSF1B, ARMC8, PCDH19, TECPR2, AMMECR1L, PSORS1C2,
PXDN, ATG16L1, BSN, TTL, TEAD3, ARPP19, TMPO, SREK1IP1, MYCL, DENND6A, SH3RF3, MYCBP, TSPAN2, HOXC11, DCAF8, FZD3, GOPC, MFAP3L, TNFAIP3, RRAGD, MIB1, LEPROTL1, CASKIN1, PLXNA4, GABPA,
RPS6KA3, ATF7, ACVR1B, CDK6, GSG1L, CEP164, CHST3, ITGA11, IGF1, SNX30, ULK2, SECISBP2L, SLC8A2, MOSMO, ADAMTS14, DOCK3, MARCHF9, SRGAP1, UNC5A, ARHGAP20, LRATD2, RAB8B, KIF1B, CTIF, FREM2,
SIM2, CCDC93, PPP1R16B, RIMKLA, TMED5, INSR, SPTBN4, APBA1, CEBPD, LBH, TET3, GABBR2, WNT1, FBXO45, ERCC4, MIEF1, DAPK1, CBFA2T3, CHD9, NOVA1, DUSP16, MTDH, RBMS2, CCND1, DUSP9,
DUSP7, NAPEPLD, PYGO2, KLF8, CDC42SE1, MBTPS2, CD276, RASL10B, EDA, FHIP2B, SPCS3, SLC7A14, CUX1, CHD7, CACNA1D, EPB41, ZBTB10, NLN, MTMR12, NCOA1, SAMTOR, ZNF362, BCL7A, PPTC7, PTPRD,
PTP4A2, CPEB4, ITGB8, RUNX1T1, CDC14B, HIC1, NCOR1, VANGL2, FKBP10, HK2, ZNF81, LUC7L3, SYNJ2BP, ATXN7L3, BAHD1, APC2, SCRT2, MEGF11, MAPK9, PHF8, NRK, ELK4, SCN5A, TAOK1, RNMT,
SLC45A4, CSRNP3, L2HGDH, FOXP1, YAF2, A1CF, BCAT1, ZBTB39, ETNK1, LRRC10B, DICER1, TTC39C, LRRC8B, USP20, SLC1A4, ASPNAT, LRRC20, MTPN, IRGQ, PGM2L1, NEMP1, NHLRC2, ZNF516, SPATA2, SOST,
PRDM1, LIMD1, ZSWIM4, DNAL1, HCFC2, PRR14L, BLOC1S6, NUMBL, SPIRE1, IPO9, PURB, CASK, CBL, KIAA0930, IGLON5, PPARA, HLF, DTX4, ATAD2B, ADCY9, DCX, ONECUT2, HS2ST1, C1GALT1, MYO5B,
MAPK1IP1L, FRS2, SLC30A7, ATG9A, ASPHD2, ATP2B4, TEX261, BNC2, CYTH3, PEG10, TSPAN18, KPNA4, APPBP2, DPYSL3, CNOT6L, MTMR3, ACVR2B, NEDD4L, SCARA3, POU2F1, B3GAT1, SMIM13, EGR3, KCNA6, ALPK3,
ARFGEF3, SURF4, MNT, DIPK2B, HIPK2, ICMT, CACNA1E, SAMD12, KCMF1, BLTP3A, ANKRD12, SCN4B, CALU, PCYT1B, PRRX1, C1orf21, SOCS7, SLC4A7, KPNA1, ZMAT3, AKAP5, FOXN3, ANKFY1, CHIC1, LDLRAD4,
AP4E1, SGCD, TRIM67, SCUBE3, TMEM178B, H2AZ2, UCHL5, ST3GAL1, MGLL, OTUD3, UBN2, DLGAP1, GNS, RIMS3, ATXN7L3B, MAP3K3, ZNF282, TOB2, KIAA1549, PHC3, PRKAB2, TMTC3, MOB3B, VCPIP1, TOR1AIP2,
GRIN3A, XYLT1, NMNAT2, PITPNM3, ZNF740, SAP30L, ANKRD52, ATXN1L, MEF2D, AAK1, BBX, KCTD10, ANKRD33B, MGAT3, MVB12B

Link: http://www.targetscan.org/cgi-bin/targetscan/vert_70/targetscan.cgi?mirg=hsa-miR-4458
